Pulmonary Congestion
Homo sapiens, Harmonizome dataset DisGeNET Gene-Disease Associations

Link: https://www.disgenet.org/browser/0/1/0/C0242073
Set type: disease
Association: gene-disease associations curated from genetic association studies
Measurement: genetic association by data aggregation from genome-wide association and other genetic association studies

Genes (10):
- ADK (adenosine kinase)
- BMI1 (BMI1 proto-oncogene, polycomb ring finger)
- CAV3 (caveolin 3)
- CDK9 (cyclin dependent kinase 9)
- IL1B (interleukin 1 beta)
- LDLR (low density lipoprotein receptor)
- MIF (macrophage migration inhibitory factor)
- OSM (oncostatin M)
- SCARB1 (scavenger receptor class B member 1)
- TNF (tumor necrosis factor)
